# TG(20:2n6/16:1(9Z)/20:5(5Z,8Z,11Z,14Z,17Z))

Organism: Homo sapiens
Source: Harmonizome dataset HMDB Metabolites of Enzymes
Set type: metabolite
Association: protein-metabolite associations by manual literature curation
Measurement: association by literature curation

Genes (34):
PNPLA3 MTTP APOA4 CPT1B DGAT1 CPT1A LIPE APOA5 MOGAT3 CETP CES1 PLB1 PNLIP MGLL APOE APOA1 SLC27A1 LIPG P4HB PNPLA4 LPL DGAT2 LIPA MOGAT2 PNLIPRP2
LIPF CD36 PNLIPRP1 CEL APOB LIPC APOC3 MOGAT1 CPT2

Link: http://www.hmdb.ca/metabolites/HMDB53377
